Organism: Bos taurus
Source: Gene Ontology annotations
Aspect: biological process
Evidence codes: IBA biological aspect of ancestor; IEA electronic annotation; ISS sequence or structural similarity

Genes annotated directly (4):
- BMPR2 (bone morphogenetic protein receptor type 2): involved in, IEA
- GPR37L1 (G protein-coupled receptor 37 like 1): involved in, ISS
- NPPA (natriuretic peptide A): involved in, IBA
- NPPB (natriuretic peptide B): involved in, IBA

Further genes annotated to more specific terms (3):
- ADRB3 (adrenoceptor beta 3)
- ADRB1 (adrenoceptor beta 1)
- ADRB2 (adrenoceptor beta 2)

GO term: negative regulation of systemic arterial blood pressure
The process that reduces the force with which blood travels through the systemic arterial circulatory system.
Identifier: GO:0003085
Parent terms: is a negative regulation of blood pressure; part of regulation of systemic arterial blood pressure
Child terms with annotated genes: norepinephrine-epinephrine-mediated vasodilation involved in regulation of systemic arterial blood pressure (3)
